Organism: Homo sapiens
Source: Harmonizome
Sets of proteins targeted by drugs by data aggregation

HTR2A, ADRA2C, DRD1, CYP2D6 (CYCLOBENZAPRINE; 5-Methylidene-5H-dibenzo[a,d]cycloheptene in which one of the hydrogens of the methylidene group is substituted by a 2-(dimethylamino)ethyl group. A centrally acting skeletal muscle relaxant, it is used as its hydrochloride salt in the symptomatic treatment of painful muscle spasm. (Chemical Entities of Biological Interest Ontology, CHEBI_3996))
ADRB2 (PF-00610355)
ADORA2A (BVT.115959)
AR (ANECORTAVE ACETATE)
CD28, MAPK1, PIK3CA (PHOSPHATIDYLINOSITIDE 3-KINASE INHIBITOR)
AR (ETHISTERONE)
APC (ICG-001)
HTR1E, DRD2, HSD17B10, AR (ERGONOVINE)
NR3C1, AR (MEPREDNISONE)
PRKACA, ALDH1A1, EHMT2 (H-89)
ACP1, MPHOSPH8, GLP1R, SMAD3, EHMT2, AR (FIDUXOSIN HYDROCHLORIDE)
BCR, ABL1, FGFR2, KIT, FGFR1, FLT3 (OLVEREMBATINIB)
PI4KA, AR (PHENYLARSINE OXIDE; An arsine oxide derived from phenylarsine. (Chemical Entities of Biological Interest Ontology, CHEBI_75253))
BDKRB2 (NPC-567; A ten-membered oligopeptide comprising D-arginyl, L-arginyl, L-prolyl, (4R)-4-hydroxy-L-prolyl, glycyl, L-phenylalanyl, L-seryl, D-phenylalanyl, L-phenylalanyl and L-arginine residues joined in sequence. (Chemical Entities of Biological Interest Ontology, CHEBI_73294))
ABL1 (RELCOBATINIB)
BMPR2, BMPR1B, BMPR1A, ACVR1 (EPTOTERMIN ALFA)
RAF1, NRAS, BRAF (BRIMARAFENIB)
ARID5B, INSRR, GATA3, ABCC4, SLCO1B1, NTRK1 (GLUCARPIDASE)
GMNN, CYP1A2, AR (PARBENDAZOLE)
ADA (COFORMYCIN; An N-glycosyl in which (8R)-3,6,7,8-tetrahydroimidazo[4,5-d][1,3]diazepin-8-ol is attached to ribofuranose via a beta-N(3)-glycosidic bond. compound The parent of the class of coformycins. (Chemical Entities of Biological Interest Ontology, CHEBI_16213))
AHR (QUINALPHOS; An organothiophosphate insecticide that has formula C12H15N2O3PS. (Chemical Entities of Biological Interest Ontology, CHEBI_8712))
BCL2L1 (FOSELUTOCLAX)
ADRA2A (TASIPIMIDINE SULFATE)
ADRB2 (BEDORADRINE SULFATE)
LPAR2, LPAR3, LPAR1 (CPY)
APAF1, IDH1, GMNN (CALANOLIDE A)
ADRB1, ADRB2 (PRONETALOL)
HTR2B, HTR2C, MTOR, HTR2A, ATXN2 (BW723C86)
AR (METHANDROSTENOLONE)
GRIN2B, GRIN1 (RISLENEMDAZ)

Collection: DGIdb Drug Targets 2026
